Transcription factor: ZNF317 (zinc finger protein 317)
Species: Homo sapiens
Database: TransmiR v3, ChIP-seq

Level 1: binding at a predicted promoter (21):
- hsa-mir-12136
- hsa-mir-1302-10
- hsa-mir-1302-3
- hsa-mir-153-1
- hsa-mir-2467
- hsa-mir-3133
- hsa-mir-4440
- hsa-mir-4441
- hsa-mir-4485
- hsa-mir-4503
- hsa-mir-4659a
- hsa-mir-4728
- hsa-mir-4742
- hsa-mir-4793
- hsa-mir-5192
- hsa-mir-626
- hsa-mir-6728
- hsa-mir-6753
- hsa-mir-6815
- hsa-mir-7-3
- hsa-mir-7161

Level 2: binding at a promoter supported by high-throughput data (16):
hsa-mir-2909 hsa-mir-4448 hsa-mir-4727 hsa-mir-499a hsa-mir-5001 hsa-mir-6125 hsa-mir-627 hsa-mir-6512 hsa-mir-6516 hsa-mir-6840 hsa-mir-6859-3 hsa-mir-6866 hsa-mir-6878 hsa-mir-7106 hsa-mir-7111 hsa-mir-762
